Incisor epithelial stem cell, Embryo
Mus musculus, CellMarker 2.0

Cell Ontology: CL:0000034
Papers: Patterns of Wnt pathway activity in the mouse incisor indicate absence of Wnt/beta-catenin signaling in the epithelial stem cells. Developmental dynamics : an official publication of the American Association of 2009 (PMID 19806668)
Tissue: Embryo
Condition: normal

Marker genes (1):
- Lgr5 (leucine rich repeat containing G protein coupled receptor 5): experiment (PMID 19806668)
